Disease: pseudoxanthoma elasticum-like skin manifestations with retinitis pigmentosa
Species: Homo sapiens
Database: GenCC gene-disease validity submissions
Identifier: MONDO:0018577

Genes (1):
- GGCX (gamma-glutamyl carboxylase): supportive (autosomal recessive, Orphanet) PMID:24739904
